Sacrococcygeal Teratoma
Homo sapiens, Enrichr library Rare Diseases AutoRIF Gene Lists

Set type: genes associated with a disease
Resource: https://amp.pharm.mssm.edu/geneshot/

Genes (60):
ACD, AFP, AGA, BAD, BAX, CD99, CEACAM5, CIC, DAO, EFS, FOS, GAN, GDA, GDNF, GFAP, GGH, GHRH, GSTM1, GSTT1, HP, KY, LARS1, LAT, LRP5, LRP6,
MAL, MARS1, MESD, MKI67, MNX1, MOS, MSC, MSN, MYC, NANOG, NGB, NIPBL, NODAL, PAM, PCNA, PGC, PML, POMC, POU5F1, PTER, PURA, RET, SCT, SENP1, SETBP1,
SMS, SOX2, SPINK1, SRI, SRM, TCF3, TG, TP53, VASP, WT1
